Set: PMC6345051 F4
Species: Homo sapiens
Database: Enrichr library PFOCR Pathways 2023
Study: PMC6345051
Set type: genes read from a pathway figure of a published paper
Resource: https://pfocr.wikipathways.org/

Genes (15):
- CXCL13 (C-X-C motif chemokine ligand 13)
- JCHAIN (joining chain of multimeric IgA and IgM)
- CCL19 (C-C motif chemokine ligand 19)
- FCER2A
- CD19 (CD19 molecule)
- GM12407
- CD22 (CD22 molecule)
- FCER2 (Fc epsilon receptor II)
- CD79A (CD79a molecule)
- ITGA8 (integrin subunit alpha 8)
- CCL22 (C-C motif chemokine ligand 22)
- GM21104
- CCL19-PS1
- GM2564
- CR2 (complement C3d receptor 2)
